ARID4B (AT-rich interaction domain 4B) (part 4 of 5)
Homo sapiens, GTRD 20.06

Method: at least one ChIP-seq meta-cluster of the factor in the promoter, -1000 to +100 bp from the transcription start site

Bound genes, continued:
MICAL2, MICAL3, MICALL2, MICB, MICOS10, MICOS10-DT, MICOS13, MICU1, MICU2, MID1IP1, MIDEAS, MIDN, MIEF1, MIEF2, MIEN1, MIER1, MIER3, MIF4GD, MIF4GD-DT, MIGA1, MIGA2, MIIP, MILIP, MIMS1, MINCR,
MINDY1, MINDY3, MINK1, MINPP1, MIOS, MIPEP, MIPEPP3, MIPOL1, MIR100HG, MIR101-2, MIR1224, MIR1243, MIR1250, MIR1289-1, MIR1302-3, MIR1322, MIR145, MIR1470, MIR148A, MIR152, MIR153-1, MIR1538, MIR17HG, MIR184, MIR191,
MIR1915, MIR1915HG, MIR193A, MIR193BHG, MIR194-2HG, MIR210, MIR210HG, MIR2113HG, MIR2276, MIR22HG, MIR300, MIR301B, MIR3124, MIR3131, MIR3142HG, MIR3153, MIR3178, MIR3180-4, MIR3180-5, MIR3181, MIR3188, MIR3189, MIR3193, MIR3195, MIR320A,
MIR325HG, MIR34AHG, MIR3613, MIR3659HG, MIR3663, MIR375, MIR378D2HG, MIR3912, MIR3913-1, MIR3928, MIR3936HG, MIR3939, MIR3976HG, MIR4258, MIR4300HG, MIR4421, MIR4434, MIR4435-2HG, MIR4437, MIR4449, MIR4453HG, MIR4466, MIR4470, MIR4479, MIR4482,
MIR4492, MIR449C, MIR4505, MIR4512, MIR4514, MIR4515, MIR4519, MIR4521, MIR4522, MIR4525, MIR4531, MIR4638, MIR4664, MIR4665, MIR4672, MIR4673, MIR4727, MIR4734, MIR4746, MIR4754, MIR4757, MIR4795, MIR503, MIR5091, MIR5093,
MIR5188, MIR5189, MIR5197, MIR548AL, MIR548AQ, MIR548XHG, MIR549A, MIR5588, MIR5689HG, MIR5696, MIR5707, MIR5708, MIR5787, MIR584, MIR6068, MIR6081, MIR616, MIR618, MIR638, MIR6781, MIR6790, MIR6853, MIR6864, MIR6865, MIR6892,
MIR7-3, MIR7-3HG, MIR7155, MIR759, MIR762HG, MIR7973-1, MIR9-1HG, MIR9-3HG, MIR924HG, MIR933, MIRLET7I, MIRLET7IHG, MIS12, MIS18A, MIS18BP1, MISFA, MISO1, MISP3, MITD1, MIX23, MKI67, MKKS, MKLN1, MKLN1-AS, MKNK1,
MKNK2, MKRN1, MKRN2, MKS1, MLEC, MLF1, MLF1-DT, MLF2, MLH1, MLKL, MLLT1, MLLT10, MLLT3, MLLT6, MLNR, MLPH, MLST8, MLX, MLXIP, MLXIPL, MLYCD, MMAB, MMACHC, MMD, MME,
MMEL1-AS1, MMP11, MMP15, MMP25, MMRN2, MMS19, MMS22L, MMUT, MNAT1, MND1, MNMIP1, MNS1, MNT, MOAP1, MOB1A, MOB1B, MOB3A, MOB3B, MOB4, MOCOS, MOCS1, MOCS2, MOCS2-DT, MOCS3, MOGAT1,
MOGAT3, MOGS, MOK, MON1A, MON1B, MON2, MORC2, MORC3, MORC4, MORF4L1, MORF4L2, MORN1, MORN2, MORN3, MORN4, MORN5, MOSMO, MOSPD1, MOSPD2, MOSPD3, MOV10, MOV10L1, MPC1, MPC2, MPDU1,
MPDU1-AS1, MPG, MPHOSPH10, MPHOSPH8, MPHOSPH9, MPI, MPIG6B, MPLKIP, MPND, MPP1, MPPE1, MPPED2, MPRIP, MPST, MPV17, MPV17L, MPV17L2, MPZL1, MPZL3, MRAS, MRC2, MRE11, MRFAP1, MRFAP1L1, MRFAP1L2,
MRGBP, MRGPRG-AS1, MRI1, MRM1, MRM2, MRM3, MRNIP, MRNIP-DT, MRO, MROH1, MROH3P, MROH8, MRPL1, MRPL10, MRPL11, MRPL12, MRPL13, MRPL15, MRPL16, MRPL17, MRPL18, MRPL19, MRPL2, MRPL20, MRPL20-AS1,
MRPL21, MRPL24, MRPL27, MRPL28, MRPL3, MRPL30, MRPL32, MRPL33, MRPL34, MRPL35, MRPL36, MRPL37, MRPL38, MRPL39, MRPL4, MRPL40, MRPL41, MRPL42, MRPL43, MRPL44, MRPL45, MRPL46, MRPL47, MRPL48, MRPL49,
MRPL50, MRPL51, MRPL52, MRPL53, MRPL54, MRPL55, MRPL57, MRPL58, MRPL9, MRPS10, MRPS11, MRPS12, MRPS14, MRPS15, MRPS16, MRPS17, MRPS18A, MRPS18B, MRPS18C, MRPS2, MRPS21, MRPS22, MRPS23, MRPS24, MRPS25,
MRPS26, MRPS27, MRPS28, MRPS30, MRPS30-DT, MRPS31, MRPS31P5, MRPS33, MRPS34, MRPS35, MRPS5, MRPS6, MRPS7, MRPS9, MRRF, MRS2, MRTFA, MRTFB, MRTO4, MSANTD2, MSANTD2-AS1, MSANTD3, MSH2, MSH3, MSH5,
MSH5-SAPCD1, MSH6, MSI2, MSL1, MSL2, MSL3, MSL3P1, MSMO1, MSRB1, MST1, MST1L, MST1R, MSTO1, MSX1, MT1G, MT1M, MT1X, MT2A, MTA1, MTA2, MTA3, MTAP, MTARC1, MTARC2, MTBP,
MTCH1, MTCL1, MTCL2, MTCO3P12, MTCO3P47, MTDH, MTERF1, MTERF2, MTERF3, MTERF4, MTF1, MTF2, MTFMT, MTFP1, MTFR1, MTFR1L, MTFR2, MTG1, MTG2, MTHFD1, MTHFD1L, MTHFD2, MTHFD2L, MTHFR, MTIF2,
MTIF3, MTLN, MTM1, MTMR11, MTMR12, MTMR14, MTMR2, MTMR4, MTMR9, MTMR9LP, MTNAP1, MTO1, MTOR, MTPN, MTR, MTRES1, MTREX, MTRF1, MTRF1L, MTRFR, MTRR, MTSS1, MTTP, MTUS1, MTUS1-DT,
MTX1, MTX2, MUC12-AS1, MUC13, MUC3A, MUL1, MUS81, MUTYH, MVB12A, MVB12B, MVD, MVK, MVP, MX1, MXD1, MXD3, MXD4, MXI1, MXRA7, MXRA8, MYADM, MYBBP1A, MYBL1, MYBL2, MYBPC1,
MYC, MYCBP, MYCBP2, MYCBP2-AS1, MYCL, MYCN, MYD88, MYDGF, MYEOV, MYG1, MYH10, MYH7, MYH7B, MYH9, MYH9-DT, MYL12-AS1, MYL12A, MYL12B, MYL5, MYL6, MYL6B, MYL6B-AS1, MYLIP, MYLK, MYNN,
MYO10, MYO15A, MYO15B, MYO18A, MYO19, MYO1A, MYO1B, MYO1B-AS1, MYO1C, MYO1E, MYO1F, MYO3B-AS1, MYO5B, MYO5C, MYO6, MYO7A, MYO9A, MYO9B, MYOM1, MYOM3, MYORG, MYPOP, MYRF, MYSM1, MZT1,
MZT2A, MZT2B, N4BP1, N4BP2L1, N4BP2L2, NAA15, NAA20, NAA30, NAA35, NAA38, NAA40, NAA50, NAA80, NAAA, NAALADL1, NAB2, NABP1, NABP2, NACA, NACA4P, NACC1, NACC2, NADK2, NADSYN1, NAE1,
NAF1, NAGA, NAGK, NAGLU, NAGPA, NAGPA-AS1, NALF2, NALT1, NAMPT, NAMPT-AS1, NANP, NANS, NAP1L4, NAPA, NAPB, NAPEPLD, NAPG, NAPRT, NARF, NARF-AS2, NARS1, NARS2, NASP, NAT1, NAT10,
NAT14, NAT8, NAT9, NATD1, NAV2, NAXD, NBAS, NBEA, NBEAL2, NBN, NBPF1, NBPF11, NBPF12, NBPF14, NBPF15, NBPF19, NBPF25P, NBPF3, NBPF9, NBR1, NBR2, NCAPD2, NCAPD2P1, NCAPD3, NCAPG,
NCAPG2, NCAPH, NCAPH2, NCBP1, NCBP2, NCBP2-AS1, NCBP2AS2, NCBP2L, NCBP3, NCDN, NCEH1, NCK1, NCK1-DT, NCKAP5-AS2, NCKAP5L, NCKIPSD, NCLN, NCOA1, NCOA4, NCOA5, NCOA6, NCOA7, NCOR1, NCOR2, NCR3LG1,
NCSTN, NDC1, NDC80, NDE1, NDEL1, NDFIP1, NDFIP2, NDFIP2-AS1, NDOR1, NDP-AS1, NDRG1, NDRG2, NDRG3, NDST1, NDST2, NDUFA10, NDUFA11, NDUFA12, NDUFA13, NDUFA2, NDUFA3, NDUFA5, NDUFA6, NDUFA6-DT, NDUFA7,
NDUFA8, NDUFA9, NDUFAB1, NDUFAF1, NDUFAF2, NDUFAF3, NDUFAF4, NDUFAF5, NDUFAF6, NDUFAF7, NDUFAF8, NDUFB10, NDUFB11, NDUFB2, NDUFB2-AS1, NDUFB3, NDUFB5, NDUFB6, NDUFB7, NDUFB9, NDUFC1, NDUFC2, NDUFC2-KCTD14, NDUFS1, NDUFS2,
NDUFS3, NDUFS4, NDUFS5, NDUFS6, NDUFS7, NDUFS8, NDUFV1, NDUFV1-DT, NDUFV2, NDUFV2-AS1, NDUFV3, NEAT1, NECAB2, NECAB3, NECAP1, NECAP2, NECTIN1, NECTIN4, NEDD1, NEDD4, NEDD4L, NEDD8, NEDD8-MDP1, NEDD9, NEIL1,
NEIL2, NEIL3, NEK1, NEK10, NEK11, NEK2, NEK2-DT, NEK4, NEK5, NEK6, NEK7, NEK8, NEK9, NELFA, NELFB, NELFCD, NELFE, NEMF, NEMP1, NEMP2, NEMP2-DT, NES, NET1, NETO2, NEU1,
NEU3, NEU4, NEURL1, NEURL2, NEURL3, NEURL4, NEUROD4, NEXN, NF1, NFAT5, NFATC2IP, NFATC3, NFATC4, NFE2L1, NFE2L1-DT, NFE2L2, NFIA, NFIB, NFIC, NFIL3, NFIX, NFKB1, NFKB2, NFKBIA, NFKBIB,
NFKBID, NFKBIE, NFKBIL1, NFKBIZ, NFRKB, NFS1, NFU1, NFX1, NFXL1, NFYA, NFYB, NFYC, NGDN, NGEF, NGFR, NGLY1, NGRN, NHEJ1, NHERF1, NHERF2, NHLRC1, NHLRC4, NHP2, NHSL1, NHSL3,
NIBAN2, NIBAN3, NICN1, NIF3L1, NIFK, NIFK-AS1, NIM1K, NIN, NINJ1, NINL, NIP7, NIPA1, NIPA2, NIPAL2, NIPAL3, NIPBL, NIPSNAP2, NISCH, NIT1, NIT2, NKAIN1, NKAIN4, NKAP, NKAPD1, NKAPP1,
NKD1, NKIRAS1, NKIRAS2, NKPD1, NKTR, NKX2-1, NLE1, NLGN2, NLK, NLN, NLRC4, NLRC5, NLRP1, NLRP12, NLRP14, NLRX1, NMD3, NME1, NME1-NME2, NME2, NME4, NME6, NME7, NME9, NMNAT1,
NMRAL1, NMRK1, NMT1, NMT2, NMU, NNT, NOA1, NOAZFP, NOB1, NOC2L, NOC3L, NOC4L, NOCT, NODAL, NOL10, NOL11, NOL12, NOL3, NOL4L, NOL6, NOL7, NOL8, NOL9, NOLC1, NOM1,
NOMO1, NOMO2, NOMO3, NONO, NOP10, NOP14, NOP16, NOP2, NOP53, NOP56, NOP58, NOP9, NOPCHAP1, NORAD, NOS3, NOSIP, NOTCH2, NOTCH2NLA, NOTCH2P1, NOTUM, NOXA1, NOXO1, NPAS2, NPAT, NPC1,
NPC1L1, NPC2, NPDC1, NPHP1, NPHP3, NPHP3-ACAD11, NPHP4, NPHS1, NPIPB2, NPLOC4, NPM1, NPM2, NPM3, NPPB, NPPC, NPR1, NPRL2, NPRL3, NPTN, NPTX1, NPTXR, NPW, NQO1, NQO1-AS1, NQO1-DT,
NQO2, NQO2-AS1, NR0B2, NR1D1, NR1D2, NR1H2, NR1H3, NR1H4, NR1I3, NR2C1, NR2C2, NR2C2AP, NR2E1, NR2F1, NR2F1-AS1, NR2F2, NR2F6, NR3C1, NR4A1, NR4A2, NR4A3, NR5A2, NR6A1, NRARP, NRAS,
NRAV, NRBF2, NRBP1, NRDC, NRDE2, NREP, NRF1, NRG2, NRG4, NRGN, NRIP1, NRIP3, NRL, NRM, NRN1L, NRP1, NRP2, NRSN2, NRSN2-AS1, NSA2, NSD2, NSD3, NSDHL, NSFL1C, NSG2,
NSL1, NSMAF, NSMCE1, NSMCE1-DT, NSMCE2, NSMCE3, NSMCE4A, NSMF, NSRP1, NSUN2, NSUN3, NSUN4, NSUN5, NSUN6, NT5C, NT5C3A, NT5DC1, NT5DC2, NT5DC3, NT5M, NTAN1, NTAQ1, NTHL1, NTMT1, NTN4,
NUAK2, NUB1, NUBP1, NUBP2, NUBPL, NUCB2, NUCLEOLIN, NUDC, NUDCD1, NUDCD2, NUDCD3, NUDT1, NUDT13, NUDT15, NUDT16, NUDT16-DT, NUDT16L1, NUDT17, NUDT18, NUDT19, NUDT2, NUDT21, NUDT22, NUDT3, NUDT4,
NUDT5, NUDT6, NUDT7, NUDT8, NUDT9, NUF2, NUFIP1, NUFIP2, NUMA1, NUP107, NUP133, NUP153, NUP155, NUP160, NUP188, NUP205, NUP214, NUP35, NUP37, NUP42, NUP43, NUP50, NUP50-DT, NUP54, NUP58,
NUP62, NUP62CL, NUP85, NUP88, NUP93, NUP93-DT, NUP98, NUPR1, NUS1, NUSAP1, NUTF2, NUTM1, NUTM2A-AS1, NUTM2B-AS1, NVL, NXF1, NXN, NXT1, NXT2, NYAP1, NYAP2, NYNRIN, OAF, OARD1, OAS1,
OAS3, OASL2P, OAT, OAZ1, OAZ2, OAZ3, OBI1, OBSCN-AS1, OBSL1, OCLN, OCRL, ODAD1, ODAD3, ODAD4, ODC1, ODF2, ODR4, OGA, OGDH, OGDHL, OGFOD1, OGFOD2, OGFOD3, OGFR, OGFR-AS1,
OGG1, OGT, OIP5, OIP5-AS1, OLA1, OLFM1, OLFM2, OLFM3, OLFML2B, OLFML3, OMA1, ONECUT1, ONECUT2, OPA1, OPLAH, OPN3, OPRM1, OPTN, OR7E14P, ORAI1, ORAI2, ORC1, ORC2, ORC3, ORC4,
ORC5, ORC6, ORM1, ORMDL2, ORMDL3, OS9, OSBP2, OSBPL10, OSBPL11, OSBPL6, OSBPL7, OSBPL8, OSBPL9, OSCAR, OSCP1, OSER1, OSER1-DT, OSGEP, OSGEPL1, OSGEPL1-AS1, OSGIN1, OSGIN2, OSMR, OSR2, OST4,
OSTC, OSTF1, OSTM1, OTOP2, OTUB1, OTUB2, OTUD1, OTUD4, OTUD5, OTUD6B, OTUD6B-AS1, OTUD7B, OTULIN, OTULIN-DT, OVCA2, OVGP1, OXA1L, OXA1L-DT, OXCT1, OXLD1, OXNAD1, OXR1, OXSM, OXTR, P2RX5,
P2RX6, P2RX7, P2RY11, P2RY6, P2RY8, P3H1, P3H2, P3H2-AS1, P3H4, P4HA1, P4HB, PA2G4, PAAF1, PABIR1, PABIR2, PABIR3, PABPC1, PABPC1L, PABPC4, PABPN1, PACC1, PACRG, PACRG-AS1, PACRGL, PACS2,
PACSIN2, PAFAH1B1, PAFAH1B2, PAFAH1B3, PAFAH2, PAG1, PAH, PAICS, PAIP1, PAIP2, PAK1IP1, PAK2, PAK4, PALB2, PALLD, PALM, PALM3, PALMD, PALS1, PALS2, PAM16, PAN2, PANK1, PANK2, PANK3,
PANK4, PANO1, PANX1, PAPOLA, PAPOLG, PAPSS1, PAQR4, PAQR9, PAQR9-AS1, PARAIL, PARD3, PARD6A, PARD6B, PARD6G, PARG, PARGP1, PARK7, PARL, PARN, PARP1, PARP10, PARP12, PARP14, PARP16, PARP2,
PARP3, PARPBP, PARS2, PARVB, PASK, PATJ, PATL1, PATL1-DT, PATL2, PATZ1, PAWR, PAXBP1, PAXBP1-AS1, PBK, PBLD, PBRM1, PBX1, PBX2, PBX3, PBXIP1, PC, PCAT7, PCBD2, PCBP1, PCBP1-AS1,
PCBP2, PCBP4, PCCA, PCCB, PCDH1, PCDH9, PCDHAC1, PCDHB13, PCDHB2, PCDHB6, PCDHB8, PCED1A, PCF11, PCGF1, PCGF2, PCGF3, PCGF3-AS1, PCGF3-AS2, PCGF5, PCID2, PCIF1, PCK1, PCK2, PCLAF, PCM1,
PCMT1, PCMTD1, PCMTD2, PCNA, PCNP, PCNT, PCNX1, PCNX3, PCNX4, PCNX4-DT, PCOLCE, PCSK1, PCSK1N, PCSK4, PCSK6, PCSK6-AS1, PCSK7, PCSK9, PCYOX1, PCYOX1L, PCYT1A, PCYT2, PDAP1, PDCD1, PDCD10,
PDCD11, PDCD2, PDCD2L, PDCD6, PDCD6IP, PDCD6IPP2, PDCD7, PDCL, PDCL3, PDE11A, PDE2A, PDE2A-AS1, PDE3B, PDE4A, PDE4C, PDE4DIP, PDE4DIPP6, PDE6D, PDE7A, PDE8A, PDE9A, PDF, PDGFB, PDGFC, PDGFD,
PDGFRB, PDHA1, PDHB, PDIA3, PDIA4, PDIA5, PDIA6, PDIK1L, PDK1, PDK2, PDK4, PDLIM1, PDLIM2, PDLIM3, PDLIM5, PDLIM7, PDP1, PDP2, PDPK1, PDPK2P, PDPR, PDPR2P, PDRG1, PDS5A, PDS5B,
PDSS1, PDSS2, PDXDC1, PDXDC2P, PDXDC2P-NPIPB14P, PDXK, PDXP, PDXP-DT, PDZD11, PDZD2, PDZD7, PDZD8, PDZD9, PDZK1, PDZK1IP1, PEAK3, PEBP1, PEBP4, PECR, PEDS1, PEDS1-UBE2V1, PEF1, PEG10, PELATON, PELI1,
PELO, PELO-AS1, PELP1, PELP1-DT, PEMT, PEPD, PER1, PER2, PER3, PES1, PET100, PET117, PEX1, PEX10, PEX11A, PEX11B, PEX12, PEX13, PEX14, PEX16, PEX19, PEX2, PEX26, PEX3, PEX39,
PEX5L, PEX6, PFAS, PFDN2, PFDN4, PFDN5, PFDN6, PFKFB3, PFKFB3-AS1, PFKFB4, PFKL, PFKM, PFKP, PFN1, PFN2, PFN4, PGAM5, PGAP1, PGAP2, PGAP3, PGAP4, PGAP6, PGBD1, PGBD4, PGBD5,
PGC, PGCKA1, PGD, PGF, PGGT1B, PGK1, PGLYRP2, PGM1, PGM2, PGM2L1, PGM3, PGP, PGRMC1, PGRMC2, PGS1, PHACTR4, PHAF1, PHAX, PHB1, PHB2, PHC1, PHC2, PHC3, PHETA1, PHF1,
PHF10, PHF12, PHF13, PHF19, PHF2, PHF20L1, PHF21A, PHF23, PHF3, PHF5A, PHF6, PHF7, PHGDH, PHIP, PHKA1, PHKA2, PHKB, PHKG2, PHLDA1, PHLDA2, PHLDA3, PHLDB1, PHLDB2, PHLPP1, PHLPP2,
PHOSPHO1, PHOSPHO2, PHPT1, PHRF1, PHTF1, PHTF2, PHYH, PHYHIPL, PI4K2A, PI4K2B, PI4KA, PI4KAP1, PI4KAP2, PI4KB, PIAS1, PIAS3, PIAS4, PIBF1, PICALM, PICART1, PICK1, PIDD1, PIERCE1, PIERCE2, PIEZO1,
PIEZO2, PIF1, PIGA, PIGB, PIGBOS1, PIGC, PIGF, PIGG, PIGH, PIGK, PIGL, PIGM, PIGN, PIGO, PIGO-AS1, PIGP, PIGQ, PIGS, PIGT, PIGU, PIGV, PIGW, PIGX, PIGZ, PIH1D1,
PIH1D2, PIK3C2A, PIK3C3, PIK3CA, PIK3CA-DT, PIK3CB, PIK3IP1, PIK3R1, PIK3R2, PIK3R3, PIK3R4, PIKFYVE, PIM1, PIM2, PIM3, PIMREG, PIN1, PIN1-DT, PIN4, PINK1, PINX1, PIP4K2A, PIP4K2B, PIP4K2C, PIP4P1,
PIP4P2, PIP5K1A, PIP5K1B, PIP5K1C, PIP5KL1, PIPOX, PIR, PISD, PITHD1, PITPNA, PITPNA-AS1, PITPNB, PITPNC1, PITPNM1, PITPNM2, PITPNM3, PITRM1, PITX1, PITX3, PIWIL2, PIWIL4, PJA1, PJA2, PJVK, PKD1,
PKD1L2, PKD1P6, PKD2, PKDCC, PKIA, PKIB, PKIG, PKLR, PKM, PKMYT1, PKN1, PKN2, PKN3, PKNOX1, PKNOX2, PKNOX2-DT, PKP2, PKP3, PKP4, PKP4-AS1, PLA2G12A, PLA2G15, PLA2G4D, PLA2G4E-AS1, PLA2G6,
PLAA, PLAAT5, PLAC8, PLAG1, PLAGL1, PLAGL2, PLAT, PLCB3, PLCD1, PLCD3, PLCG1, PLCG1-AS1, PLCH1, PLCH2, PLCL1, PLCXD1, PLCXD2, PLD1, PLD2, PLD3, PLD6, PLEC, PLEKHA1, PLEKHA2, PLEKHA3,
PLEKHA4, PLEKHA6, PLEKHA7, PLEKHA8, PLEKHA8P1, PLEKHB1, PLEKHB2, PLEKHF1, PLEKHF2, PLEKHG4, PLEKHG5, PLEKHG6, PLEKHH1, PLEKHH2, PLEKHJ1, PLEKHM1, PLEKHM1P1, PLEKHM3, PLEKHO2, PLGRKT, PLIN2, PLIN3, PLIN5, PLK1, PLK3,
PLK4, PLLP, PLOD1, PLOD2, PLOD3, PLPBP, PLPP3, PLPP5, PLPP6, PLPP7, PLPPR1, PLRG1, PLS1, PLSCR1, PLSCR3, PLTP, PLXDC1, PLXNA2, PLXNA3, PLXNB1, PLXNB2, PLXNB3, PLXNC1, PLXND1, PM20D2,
PMEL, PML, PMM1, PMPCA, PMPCB, PMS2, PMS2CL, PMS2P3, PMS2P4, PMS2P7, PNCK, PNKD, PNKP, PNMA1, PNMT, PNO1, PNP, PNPLA2, PNPLA3, PNPLA4, PNPLA6, PNPLA7, PNPLA8, PNPO, PNPT1,
PNRC1, PNRC1-DT, POC1A, POC1B-GALNT4, POC5, PODXL2, POFUT1, POFUT2, POFUT3, POFUT4, POGK, POGLUT1, POGLUT2, POGZ, POLA1, POLA2, POLB, POLD1, POLD2, POLD3, POLD4, POLDIP2, POLDIP3, POLE, POLE2,
POLE3, POLG, POLG-DT, POLG2, POLH, POLI, POLK, POLL, POLM, POLN, POLQ, POLR1A, POLR1C, POLR1E, POLR1F, POLR1G, POLR1H, POLR1HASP, POLR2B, POLR2C, POLR2D, POLR2E, POLR2F, POLR2G, POLR2H,
POLR2I, POLR2J, POLR2J3-UPK3BL2, POLR2J4, POLR2K, POLR2L, POLR2M, POLR3A, POLR3B, POLR3C, POLR3D, POLR3E, POLR3F, POLR3G, POLR3GL, POLR3H, POLR3K, POLRMT, POM121, POM121C, POM121L2, POMGNT1, POMGNT2, POMK, POMP,
POMT1, POMT2, POMZP3, PON2, POP1, POP4, POP5, POP7, POR, POT1, POTEF, POU2AF1, POU2AF3, POU2F1, POU2F2, POU3F1, POU4F1, POU6F2, PPA1, PPA2, PPAN, PPAN-P2RY11, PPARD, PPARG, PPARGC1A,
PPARGC1B, PPAT, PPCDC, PPCS, PPFIA1, PPFIA3, PPFIBP2, PPHLN1, PPIA, PPIAP68, PPIB, PPIC, PPID, PPIE, PPIF, PPIG, PPIH, PPIL2, PPIL3, PPIL4, PPIL6, PPIP5K2, PPL, PPM1A, PPM1B,
PPM1D, PPM1E, PPM1F, PPM1G, PPM1H, PPM1J, PPM1K, PPM1K-DT, PPM1M, PPM1N, PPME1, PPOX, PPP1CA, PPP1CB, PPP1CC, PPP1R10, PPP1R11, PPP1R12A, PPP1R12C, PPP1R13B, PPP1R13B-DT, PPP1R13L, PPP1R14B, PPP1R14B-AS1, PPP1R15A,
PPP1R15B, PPP1R16A, PPP1R18, PPP1R1C, PPP1R21, PPP1R26, PPP1R26-AS1, PPP1R35, PPP1R35-AS1, PPP1R37, PPP1R3B, PPP1R3C, PPP1R3D, PPP1R3E, PPP1R3F, PPP1R42, PPP1R7, PPP1R9A, PPP1R9B, PPP2CA, PPP2CB, PPP2R1A, PPP2R1B, PPP2R2A, PPP2R3B,
PPP2R3C, PPP2R5A, PPP2R5B, PPP2R5C, PPP2R5D, PPP2R5E, PPP3CA, PPP3CA-DT, PPP3CB, PPP3CB-AS1, PPP3R1, PPP4C, PPP4R1, PPP4R2, PPP4R3A, PPP4R3B, PPP4R3B-DT, PPP4R4, PPP5C, PPP5D1P, PPP6R1, PPP6R2, PPP6R3, PPRC1, PPT1,
PPT2, PPT2-EGFL8, PPTC7, PPWD1, PRADC1, PRAG1, PRAME, PRAME-AS, PRANCR, PRCC, PRCD, PRCP, PRDM10, PRDM16, PRDM4, PRDM8, PRDX1, PRDX3, PRDX4, PRDX5, PRDX6, PRELID1, PRELID3A, PRELID3BP5, PREPL,
PREX1, PRH1, PRH1-PRR4, PRICKLE1, PRICKLE3, PRIM1, PRIM2, PRIMA1, PRIMPOL, PRKAA1, PRKAB1, PRKAB1-AS1, PRKAB2, PRKACA, PRKAG1, PRKAR1A, PRKAR1B, PRKAR2A-AS1, PRKAR2B, PRKCA, PRKCD, PRKCE, PRKCG, PRKCH, PRKCSH,
PRKCZ, PRKCZ-DT, PRKD2, PRKDC, PRKG1-AS1, PRKN, PRKRA, PRKRIP1, PRKY, PRLHR, PRLR, PRMT1, PRMT2, PRMT2IP, PRMT3, PRMT5, PRMT5-DT, PRMT7, PRND, PRNP, PRNT, PRO1804, PROC, PROCA1, PROCR,
PRODH2, PRORP, PRORSD1P, PROSER2-AS1, PROSER3, PROX1, PROX1-AS1, PROZ, PRP4K, PRPF18, PRPF19, PRPF3, PRPF31, PRPF38A, PRPF39-DT, PRPF4, PRPF40A, PRPF40B, PRPF6, PRPF8, PRPS1, PRPS2, PRPSAP1, PRPSAP2, PRR11,
PRR13, PRR14L, PRR15, PRR18, PRR29, PRR3, PRR4, PRR5, PRR7, PRRC2A, PRRC2C, PRRG2, PRRT1, PRRT1B, PRRT3-AS1, PRSS12, PRSS16, PRSS27, PRSS48, PRTG, PRUNE1, PRUNE2, PRXL2A, PRXL2B, PRXL2C,
PSAP, PSCA, PSD, PSD4, PSEN1, PSENEN, PSG8, PSIP1, PSMA1, PSMA2, PSMA3, PSMA3-AS1, PSMA5, PSMA6, PSMA7, PSMB1, PSMB10, PSMB3, PSMB4, PSMB5, PSMB6, PSMB7, PSMB8, PSMB8-AS1, PSMB9,
PSMC1, PSMC2, PSMC3, PSMC3IP, PSMC4, PSMC5, PSMC6, PSMD1, PSMD10, PSMD11, PSMD12, PSMD13, PSMD14, PSMD14-DT, PSMD2, PSMD3, PSMD4, PSMD5, PSMD6, PSMD7, PSMD7-DT, PSMD8, PSMD9, PSME1, PSME2,
PSME2P3, PSME3, PSME3IP1, PSME4, PSMF1, PSMG1, PSMG2, PSMG3, PSMG3-AS1, PSMG4, PSORS1C1, PSPH, PSRC1, PSTK, PSTPIP1, PTAR1, PTBP1, PTBP2, PTBP3, PTCD1, PTCD2, PTCD3, PTCH1, PTCH2, PTDSS1,
PTDSS2, PTEN, PTGDR2, PTGES2, PTGES2-DT, PTGES3, PTGES3L, PTGES3L-AARSD1, PTGFRN, PTGR1, PTGR3, PTK2, PTK2B, PTK6, PTK7, PTMA, PTMS, PTOV1, PTOV1-AS1, PTP4A2, PTPA, PTPDC1, PTPN1, PTPN11, PTPN12,
PTPN14, PTPN2, PTPN21, PTPN23, PTPN23-DT, PTPN3, PTPN4, PTPN6, PTPN9, PTPRA, PTPRG, PTPRH, PTPRK, PTPRN, PTPRN2, PTPRS, PTRH1, PTRH2, PTRHD1, PTS, PTTG1, PTTG1IP, PUF60, PUM1, PUM2,
PUM3, PURA, PURB, PURG, PURPL, PUS1, PUS10, PUS3, PUS7L, PUSL1, PVR, PVRIG, PVT1, PWP1, PWP2, PWWP2A, PWWP2B, PWWP3A, PXDC1, PXK, PXMP2, PXN, PXN-AS1, PXT1, PYCR1,
PYCR2, PYCR3, PYGB, PYGL, PYGO2, PYM1, PYROXD1, PYROXD2, PYURF, QARS1, QKI, QNG1, QPCTL, QRICH1, QRSL1, QSOX1, QSOX2, QTGAL, QTMAN, QTRT1, QTRT2, R3HCC1, R3HDM1, R3HDM2, R3HDM2-DT,
R3HDML-AS1, RAB10, RAB11A, RAB11FIP1, RAB11FIP2, RAB11FIP3, RAB11FIP4, RAB11FIP5, RAB13, RAB14, RAB15, RAB17, RAB17-DT, RAB18, RAB1A, RAB21, RAB22A, RAB24, RAB26, RAB27A, RAB28, RAB29, RAB2A, RAB2B, RAB30,
RAB30-DT, RAB31, RAB32, RAB33B, RAB35, RAB35-AS1, RAB36, RAB37, RAB39A, RAB39B, RAB3C, RAB3D, RAB3GAP2, RAB3IL1, RAB3IP-DT, RAB40B, RAB40C, RAB42, RAB43, RAB4A, RAB4A-AS1, RAB4B, RAB5A, RAB5B, RAB5C,
RAB5IF, RAB6A, RAB7A, RAB8A, RAB8B, RABAC1, RABEP1, RABEP2, RABEPK, RABGAP1, RABGAP1L, RABGAP1L-DT, RABGEF1, RABGGTA, RABGGTB, RABIF, RABL2A, RABL2B, RABL3, RABL6, RAC3, RACGAP1, RACK1, RAD1, RAD17,
RAD18, RAD21, RAD21-AS1, RAD21L1, RAD23A, RAD23B, RAD50, RAD51, RAD51-AS1, RAD51AP1, RAD51B, RAD51C, RAD51D, RAD52, RAD54B, RAD54L, RAD9A, RAD9B, RADX, RAE1, RAET1K, RAF1, RAG1, RAI1, RAI14,
RALA, RALB, RALGAPA1P1, RALGAPA2, RALGAPB, RALGDS, RALGPS1, RALGPS2, RALY, RAMAC, RAMP1, RAN, RANBP1, RANBP10, RANBP2, RANBP3, RANBP3-DT, RANBP6, RANBP9, RANGAP1, RAP1B, RAP1GAP, RAP1GAP2, RAP2B, RAP2C,
RAP2C-AS1, RAPGEF2, RAPGEF3, RAPGEF4, RAPGEF6, RAPH1, RARA, RARRES2, RARS1, RARS2, RASA1, RASA4, RASAL1, RASAL2, RASAL2-AS1, RASGEF1B, RASGRF1, RASGRP2, RASL10B, RASL11A, RASSF1, RASSF1-AS1, RASSF3, RASSF3-AS1, RASSF4,
RASSF5, RASSF7, RASSF8-AS1, RAVER1, RB1, RB1-DT, RB1CC1, RBAK, RBAK-RBAKDN, RBBP4, RBBP5, RBBP6, RBBP7, RBBP8, RBBP9, RBCK1, RBFA, RBFOX2, RBIS, RBKS, RBL1, RBL2, RBM10, RBM12, RBM12B,
RBM12B-DT, RBM14, RBM15-AS1, RBM15B, RBM17, RBM18, RBM19, RBM22, RBM23, RBM25, RBM26, RBM26-AS1, RBM27, RBM27-POU4F3, RBM28, RBM3, RBM33, RBM33-DT, RBM34, RBM39, RBM4, RBM41, RBM42, RBM45, RBM47,
RBM48, RBM4B, RBM5, RBM6, RBM7, RBM8A, RBMS1, RBMX, RBMX2, RBMXL1, RBP4, RBPJ, RBPMS, RBPMS-AS1, RBSN, RBX1, RC3H1, RC3H1-DT, RC3H2, RCAN1, RCAN2, RCAN2-DT, RCAN3, RCC1, RCC1L,
RCC2, RCC2-AS1, RCCD1, RCE1, RCHY1, RCL1, RCN1, RCN2, RCOR1, RCOR2, RCOR3, RDH10, RDH10-AS1, RDH11, RDH14, RDM1P5, RECQL, RECQL4, RECQL5, REEP3, REEP4, REEP6, REG4, REL, REL-DT,
RELA, RELB, RELCH, RELL1, RELN, RELT, REPIN1, REPS1, RER1, RERE, RERG, RESF1, RESP18, REST, RETREG2, RETSAT, REV1, REV3L, REX1BD, REXO1, REXO2, REXO4, REXO5, RF02164, RFC1,
RFC2, RFC3, RFC4, RFC5, RFESD, RFFL, RFK, RFNG, RFPL2, RFT1, RFWD3, RFX1, RFX2, RFX3, RFX5, RFX5-AS1, RFX7, RFXANK, RGCC, RGL2, RGMB, RGMB-AS1, RGP1, RGPD8, RGR,
RGS10, RGS11, RGS12, RGS14, RGS2, RGS3, RGS4, RGS5, RGS9, RHBDD2, RHBDD3, RHBDF1, RHBDF2, RHBG, RHCE, RHCG, RHEB, RHEBL1, RHEX, RHNO1, RHOA, RHOB, RHOBTB2, RHOBTB2-AS1, RHOBTB3,
RHOC, RHOD, RHOF, RHOG, RHOJ, RHOQ, RHOT2, RIBC1, RIBC2, RIC1, RIC8A, RIC8B, RICTOR, RIDA, RIF1, RIGI, RILP, RILPL1, RIMKLA, RIMOC1, RIN1, RING1, RINL, RINT1, RIOK1,
RIOK2, RIOK3, RIOX1, RIOX2, RIPK1, RIPK2, RIPK4, RIT1, RITA1, RLF, RLIG1, RLIM, RMC1, RMDN1, RMDN2, RMDN3, RMI1, RMI2, RMND1, RMND5A, RMND5B, RMP24, RMRP, RN7SK, RN7SKP114,
RN7SKP175, RN7SKP92, RN7SL160P, RN7SL181P, RN7SL3, RN7SL346P, RN7SL363P, RN7SL382P, RN7SL444P, RN7SL45P, RN7SL513P, RN7SL521P, RN7SL525P, RN7SL621P, RN7SL66P, RN7SL684P, RN7SL688P, RN7SL728P, RN7SL736P, RN7SL774P, RN7SL784P, RN7SL788P, RN7SL832P, RNA5S11, RNA5SP146,
RNA5SP155, RNA5SP19, RNA5SP21, RNA5SP283, RNA5SP40, RNA5SP456, RNA5SP463, RNA5SP477, RNA5SP60, RNASE11, RNASE4, RNASEH1, RNASEH1-DT, RNASEH2A, RNASEH2B, RNASEH2C, RNASEK, RNASEK-C17orf49, RNASET2, RND1, RND2, RND3, RNF10, RNF103, RNF103-CHMP3,
RNF11, RNF111, RNF113A, RNF114, RNF115, RNF121, RNF123, RNF126, RNF128, RNF13, RNF130, RNF138, RNF139, RNF139-DT, RNF14, RNF141, RNF144B, RNF145, RNF146, RNF149, RNF157-AS1, RNF166, RNF167, RNF168, RNF169,
RNF170, RNF181, RNF183, RNF185, RNF186, RNF187, RNF19A, RNF19B, RNF20, RNF207, RNF208, RNF213-AS1, RNF214, RNF215, RNF216, RNF216P1, RNF217, RNF217-AS1, RNF220, RNF227, RNF24, RNF25, RNF26, RNF31, RNF34,
RNF38, RNF39, RNF4, RNF40, RNF44, RNF6, RNFT2, RNGTT, RNH1, RNMT, RNPC3, RNPC3-DT, RNPEP, RNPEPL1, RNPS1, RNU1-1, RNU1-103P, RNU1-38P, RNU1-6P, RNU1-8P, RNU11, RNU12, RNU2-17P, RNU2-2, RNU2-63P,
RNU4-1, RNU4-2, RNU4ATAC, RNU4ATAC18P, RNU5A-1, RNU5B-1, RNU5D-1, RNU5E-1, RNU5E-4P, RNU5E-6P, RNU5F-1, RNU6-1102P, RNU6-1106P, RNU6-1276P, RNU6-1309P, RNU6-2, RNU6-237P, RNU6-317P, RNU6-323P, RNU6-409P, RNU6-431P, RNU6-433P, RNU6-563P, RNU6-678P, RNU6-7,
RNU6-728P, RNU6-8, RNU6-826P, RNU6-880P, RNU6-883P, RNU6-9, RNU6-927P, RNU6-92P, RNU6-992P, RNU6ATAC, RNU7-1, RNU7-160P, RNU7-194P, RNU7-27P, RNU7-70P, RNVU1-14, RNVU1-15, RNVU1-19, RNVU1-22, RNVU1-24, RNVU1-26, RNVU1-27, RNVU1-28, RNVU1-2A, RNVU1-3,
RNVU1-6, RNY3, RNY3P16, RNY4P10, RO60, ROBO1, ROCK1P1, ROCK2, ROGDI, ROMO1, ROPN1L, ROR1, ROR2, RORA, RORA-AS1, RORC, RP2, RP9, RPA2, RPA3, RPAIN, RPAP1, RPAP2, RPAP3, RPE,
RPEL1, RPF2, RPGR, RPGRIP1, RPGRIP1L, RPH3A, RPH3AL, RPIA, RPL10, RPL10A, RPL10P15, RPL11, RPL12, RPL13A, RPL13P5, RPL14, RPL15, RPL17, RPL17-C18orf32, RPL18, RPL18A, RPL19, RPL21, RPL21P42, RPL22,
RPL22L1, RPL22P19, RPL23, RPL23A, RPL23AP18, RPL23AP21, RPL23AP42, RPL23AP5, RPL23AP7, RPL23AP79, RPL23AP82, RPL24, RPL26, RPL26L1, RPL26L1-AS1, RPL27, RPL27A, RPL28, RPL29, RPL3, RPL30, RPL31, RPL31P24, RPL32, RPL32P27,
RPL32P3, RPL34, RPL34-DT, RPL35, RPL35A, RPL35AP17, RPL36, RPL36A, RPL36A-HNRNPH2, RPL36AL, RPL37, RPL37A, RPL37A-DT, RPL38, RPL39, RPL4, RPL41, RPL4P6, RPL5, RPL6, RPL7, RPL7A, RPL7L1, RPL7P44, RPL8,
RPL9, RPL9P14, RPLP0, RPLP0P2, RPLP1, RPLP2, RPN1, RPN2, RPP14, RPP21, RPP25L, RPP30, RPP38, RPP38-DT, RPP40, RPPH1, RPRD1A, RPRD1B, RPS10, RPS10-NUDT3, RPS13, RPS14, RPS15, RPS15A, RPS15P2,
RPS16, RPS17, RPS18, RPS19, RPS19BP1, RPS2, RPS20, RPS20P28, RPS20P29, RPS21, RPS21-DT, RPS23, RPS24, RPS25, RPS26, RPS27, RPS27A, RPS27L, RPS28, RPS29, RPS2P32, RPS2P46, RPS3, RPS3A, RPS4X,
RPS4Y1, RPS5, RPS6, RPS6KA1, RPS6KA3, RPS6KA4, RPS6KA5, RPS6KB1, RPS6KB2, RPS6KC1, RPS6KL1, RPS7, RPS8, RPS9, RPSA, RPSAP31, RPSAP54, RPTOR, RPUSD1, RPUSD2, RPUSD3, RPUSD4, RRAGA, RRAGB, RRAGC,
RRAGC-DT, RRAS, RRAS2, RRBP1, RREB1, RRM1, RRM2, RRM2B, RRN3, RRN3P3, RRP1, RRP12, RRP15, RRP1B, RRP36, RRP7A, RRP7BP, RRP8, RRP9, RRS1, RRS1-DT, RSAD1, RSBN1, RSBN1L, RSF1,
RSL1D1, RSL24D1, RSPH1, RSPH1-DT, RSPH14, RSPH3, RSPH4A, RSPRY1, RSRC1, RSRC2, RSRP1, RSU1, RTBDN, RTBDN-AS1, RTCA, RTCB, RTEL1, RTEL1-TNFRSF6B, RTF1, RTF2, RTKN, RTKN2, RTL10, RTN2, RTN4,
RTN4IP1, RTN4RL2, RTTN, RUBCN, RUFY2, RUFY3, RUFY4, RUMY1, RUMY2, RUMY4, RUNDC1, RUNDC3A, RUNDC3B, RUSC1, RUSC1-AS1, RUSF1, RUSF1-DT, RUVBL1, RUVBL2, RWDD1, RWDD2A, RWDD2B, RWDD3, RWDD4, RXFP3,
RXFP4, RXRA, RXRB, RXYLT1, RYK, S100A1, S100A10, S100A11, S100A13, S100A16, S100A2, S100P, S100PBP, S1PR4, SAA4, SAAL1, SAC3D1, SACK1D, SACK1G, SACK1H, SACM1L, SACS, SAE1, SAFB, SAFB2,
SAGE1, SAMD10, SAMD11, SAMD15, SAMD3, SAMD4A, SAMD4B, SAMD8, SAMM50, SANBR, SAP18, SAP30, SAP30-DT, SAP30BP, SAP30L, SAP30L-AS1, SAPCD1, SAPCD2, SAR1B, SARAF, SARDH, SARM1, SARNP, SARS2, SART1,
SART3, SASH1, SASS6, SAT1, SAT1-DT, SAT2, SATB2, SAV1, SAXO1, SAXO2, SAXO4, SAXO6, SBDS, SBDSP1, SBF1, SBNO1, SBNO1-AS1, SBNO2, SC5D, SCAANT1, SCAF1, SCAF11, SCAF4, SCAF8, SCAI,
SCAMP1, SCAMP1-AS1, SCAMP2, SCAMP3, SCAMP4, SCAMP5, SCAND3, SCAND3-AS1, SCAP, SCAPER, SCARA3, SCARB1, SCARNA13, SCARNA16, SCAT1, SCD, SCFD1, SCFD2, SCG2, SCG3, SCGB1C2, SCGN, SCIRT, SCLT1, SCLY,
SCMH1-DT, SCML1, SCML2, SCN2A, SCN4B, SCNN1A, SCNN1D, SCNN1G, SCO1, SCO2, SCOC, SCP2, SCPEP1, SCRIB, SCRN1, SCRN2, SCRN3, SCRT1, SCTR-AS1, SCUBE1, SCYL1, SCYL2, SDAD1, SDAD1P1, SDC1,
SDC2, SDC4, SDCBP, SDCBP2, SDCBP2-AS1, SDCCAG8, SDE2, SDF2, SDF2L1, SDF4, SDHAF1, SDHAF2, SDHAF3, SDHAF4, SDHAP1, SDHAP2, SDHAP3, SDHB, SDHC, SDHD, SDK1, SDK2, SDR39U1, SDSL, SEC11A,
SEC11C, SEC13, SEC14L1, SEC14L5, SEC16A, SEC1P, SEC22A, SEC22B, SEC22C, SEC23A, SEC23A-AS1, SEC23IP, SEC24A, SEC24B, SEC24B-AS1, SEC24C, SEC31A, SEC61A1, SEC61A2, SEC61B, SEC61G, SEC61G-DT, SEC62, SEC63, SECISBP2,
SECISBP2L, SECTM1, SEH1L, SEL1L, SEL1L2, SEL1L3, SELENBP1, SELENOF, SELENOH, SELENOI, SELENOK, SELENOM, SELENOO, SELENOOLP, SELENOP, SELENOS, SELENOT, SELENOV, SELENOW, SELL, SEM1, SEMA3B, SEMA3D, SEMA3F, SEMA3F-AS1,
SEMA3G, SEMA4B, SEMA4C, SEMA4G, SEMA6A, SEMA6A-AS1, SEMA6C, SEMA7A, SENP1, SENP2, SENP3, SENP5, SENP6, SENP7, SENP8, SEPHS1, SEPSECS, SEPTIN1, SEPTIN10, SEPTIN11, SEPTIN2, SEPTIN5, SEPTIN7P13, SEPTIN7P2, SEPTIN7P9,
SEPTIN8, SEPTIN9, SERAC1, SERBP1, SERF2, SERGEF, SERINC1, SERINC3, SERINC4, SERINC5, SERP1, SERPINA1, SERPINA10, SERPINA11, SERPINA5, SERPINA6, SERPINA7, SERPINB1, SERPINB10, SERPINB6, SERPINB9, SERPIND1, SERPINE1, SERPINF1, SERPINF2,
SERPINH1, SERPINI1, SERTAD1, SERTAD2, SERTAD3, SERTAD3-AS1, SESN1, SESN2, SET, SETBP1, SETBP1-DT, SETD1A, SETD1B, SETD2, SETD3, SETD4, SETD5, SETD6, SETD9, SETDB1, SETDB2, SETMAR, SETX, SEZ6, SEZ6L2
